HEY1 (hes related family bHLH transcription factor with YRPW motif 1)
Homo sapiens, ChEA3 tissue library, hematopoietic

Content: genes co-expressed with the factor in samples of this tissue

Co-expressed genes (300):
RTN1, RP11-267N12.2, ICE2P1, CTB-152G17.5, CTD-3138B18.4, AC011998.4, RGS5, NRCAM, HAND2, PHOX2A, PHYHIPL, ELAVL4, DDC, TBX3, FAM163B, MARCHF11, STMN2, MYCN, GNAO1, RAB28P5, TLX2, CLVS2, FAM167A, PRPH, MAB21L1,
DOK4, HMX1, ADAMTS19, SHC3, HEBP2, SCG2, CNTFR, TRIM67, CH17-140K24.5, TAGLN3, HRH3, SLC18A3, HOXC5, TH, NEFL, GPR50, VIP, ODAM, MAP2, CPLX2, TFAP2B, WNT2B, L1CAM, MAB21L2, SNAP91,
UNC5B, GPN1, INA, PHF21B, CHGA, MEX3A, PTN, GAP43, FABP6, SYNPO2, NDUFAF4P1, LGR5, CDK5R2, DHX38, CHST8, NEFM, PCDHA8, TPBGL, PLPPR5, NSG2, AC090286.2, SYN2, TBX2, RP11-415I12.2, HOXC8,
PCDHB4, ADAMTS9, NMNAT2, KIF5C, CHRM2, ST8SIA2, PCDHB6, ZNF202, RP11-1277A3.2, TUB, NKAIN1, FAIM2, CELF3, SCRT2, PCDHA12, KIF21A, DQX1, MTUS1, IGSF9B, SRRM3, DPYSL4, PRSS12, VGF, HOXC4, PHOX2B,
B4GALNT1, ZNF275, SLITRK6, SFRP1, RIMS4, GRIA2, CNTN2, INSM2, MAP1B, AC009336.19, SCGN, INSRR, AC009014.3, PDZD4, HOXD9, CACNG7, RIMBP2, ASCL1, NACAD, HOXD4, RTL5, SLC6A15, FEV, CEND1, RBFOX2,
SNAP25, TCEAL7, RP11-98D18.7, PCDHA11, MLLT11, NES, XKR7, UCHL1, CCND1, TSPAN9, LRRC4B, TUBB2B, TMEM198, GAL3ST3, KIF26B, ANK2, PFN2, RP11-129O7.2, UNC5C, SCRT1, OLFM2, POPDC3, IP6K1, IGFBPL1, DKK1,
GALNT13, RASL11B, TARDBPP1, RP11-656G20.1, ASB14, LRRTM1, JPH4, TBX20, CBLN1, PLPPR4, FSAF1, KLHL13, KCNJ8, VAX2, CHRNB2, KCNC1, C14orf132, PCDHA2, RAI2, TWIST1, GRIN1, KIAA0408, SYT4, EDNRA, HOXD8,
ARHGEF25, CRABP2, ADAM23, TCAF1, EML5, RET, SCARF2, PDIA2, GPRIN1, MACROH2A2, CRMP1, FAM222A, MARK1, OR5AO1P, RP11-798K23.5, TMEM151B, ATP1A3, XPR1, DGKI, SPATS1, PCDHAC2, HOXD3, DAB2IP, SCG5, CDH24,
B4GALNT4, DPT, GAL, IL13RA2, C1QL4, CAMSAP2, GREM1, TEAD1, HR, ISL1, ACTL6B, GATA3, LAPTM4B, HCN2, CENPL, TRIO, ABCD2, NCS1, RP11-359E7.3, GULP1, RP11-746P2.3, IGFBP5, ABCB4, USP9X, CACNG4,
COL22A1, PRSS3, CPE, PCDHGC4, RNF112, UNC5A, RGS4, SEZ6L2, CSRNP3, CNTN1, HARBI1, FERMT2, CEP44, SEC23B, TRIL, NCAM1, ABCA3, DCAF4L1, ELOVL7, PCDHGC3, ROR2, RARG, WDR47, PTMS, SCG3,
NYAP1, ALCAM, MYL11, KCNQ2, MSANTD3-TMEFF1, VANGL2, C10orf88, HOOK1, ATP2B3, TOX3, ANTXR1, PCDHB10, PCDHA14, DCHS1, DCX, ELAVL3, KIF26A, FBXO30, PTPRN, ZNF536, RP11-834C11.12, KCTD16, BCHE, BX255923.2, TUBB3,
SPRY4, FDCSP, COX5AP2, TAFA5, NPM1P29, KIF3C, RP3-403A15.5, KRTAP5-2, RP11-178C3.8, PRIMA1, ARVCF, DDAH1, GOLGA2P7, SMAD9, RP11-795F19.5, SLC35F2, GOLGA5, SNAI1P1, ENPP2, HOXC6, ZNF140, NPY2R, SOHLH1, IFITM8P, ISCA1P2
